# Disease caused by Shigella dysenteriae

Organism: Homo sapiens
Source: Enrichr library DisGeNET
Set type: genes associated with a disease
Resource: https://www.disgenet.org

Genes (15):
IL6, LTA, MUC5AC, PRF1, IFNG, STX1A, IL1B, IL10, TLR2, TFF3, TNF, IL4, MYD88, CD80, CFH
